PMC5796892 F11
Homo sapiens, Enrichr library PFOCR Pathways 2023

Study: PMC5796892
Set type: genes read from a pathway figure of a published paper
Resource: https://pfocr.wikipathways.org/

Genes (9):
- C1S (complement C1s)
- C1S1
- C1S2
- C2 (complement C2)
- C3 (complement C3)
- C5 (complement C5)
- MASP1 (MBL associated serine protease 1)
- MASP2 (MBL associated serine protease 2)
- TCN1 (transcobalamin 1)
